PMC8381897-IANN A 1966086 SM7865.docx-0-BRAF BRAF
Homo sapiens, Enrichr library Rummagene kinases

Study: PMC8381897
Set type: gene sets mined from supplementary tables of open-access papers
Resource: https://rummagene.com/

Genes (25):
BRCA1, BRCA2, BRD4, BRIP1, BTG1, BTG2, BTK, CALR, CARD11, CBFB, CBL, CCND1, CCND2, CCND3, CD274, CD70, CD79A, CD79B, CDC73, CDH1, CDK12, CDK4, CDK6, CDK8, EMSY
